cysteine-S-conjugate beta-lyase activity
Escherichia coli K-12, Gene Ontology annotations

Catalysis of the reaction: S-substituted L-cysteine + H2O = a thiol + NH4+ + pyruvate.

Identifier: GO:0047804
Synonyms: cysteine-S-conjugate b-lyase activity
Parent terms: is a carbon-sulfur lyase activity
Aspect: molecular function
Evidence codes: EXP inferred from experiment; IBA biological aspect of ancestor; IDA direct assay; IEA electronic annotation

Genes annotated directly (2):
- metC (cystathionine beta-lyase/L-cysteine desulfhydrase/alanine racemase): enables, IDA PMID:3513164; EXP PMID:7049234; IEA; IBA
- malY (negative regulator of MalT activity/cystathionine beta-lyase): enables, IDA PMID:7665481; IEA; IBA
